microRNA set: Lmbrd1
Species: Mus musculus
Database: miEAA, miRTarBase mature

microRNAs (14):
mmu-miR-129-1-3p, mmu-miR-129-2-3p, mmu-miR-149-5p, mmu-miR-15a-5p, mmu-miR-17-5p, mmu-miR-1896, mmu-miR-1983, mmu-miR-26a-5p, mmu-miR-3087-3p, mmu-miR-324-3p, mmu-miR-3470b, mmu-miR-412-3p, mmu-miR-541-5p, mmu-miR-9-5p
